Organism: Canis lupus familiaris
Source: Gene Ontology annotations
Aspect: biological process
Evidence codes: IEA electronic annotation

Genes annotated directly (2):
- GIP (gastric inhibitory polypeptide): involved in, IEA
- GIPR (gastric inhibitory polypeptide receptor): involved in, IEA

GO term: gastric inhibitory peptide signaling pathway
A G protein-coupled receptor signaling pathway initiated by gastric inhibitory peptide (GIP) binding to its receptor on the surface of a target cell, and ending with the regulation of a downstream cellular process, e.g. transcription.
Identifier: GO:0038192
Synonyms: gastric inhibitory polypeptide receptor signaling pathway; GIP signaling; glucose-dependent insulinotropic polypeptide signaling
Parent terms: is a G protein-coupled receptor signaling pathway
